Gene list: KYSE410
Species: Homo sapiens
Database: Harmonizome dataset CCLE Cell Line Gene Expression Profiles
Description: disease: carcinoma, squamous cell (Cell Line Ontology, CLO_0007133)
Set type: cell line
Association: gene-cell line associations by differential expression of gene across cell lines
Measurement: gene expression by microarray

High expression (140):
- PHF12 (PHD finger protein 12)
- FAM222B (family with sequence similarity 222 member B)
- ERAL1 (Era like 12S mitochondrial rRNA chaperone 1)
- SUPT6H (SPT6 homolog, histone chaperone and transcription elongation factor)
- PELI3 (pellino E3 ubiquitin protein ligase family member 3)
- TRAF4 (TNF receptor associated factor 4)
- PROCA1 (protein interacting with cyclin A1)
- MRPL11 (mitochondrial ribosomal protein L11)
- TLCD1 (TLC domain containing 1)
- PRIM2 (DNA primase subunit 2)
- FSCN3 (fascin actin-bundling protein 3)
- HLA-F-AS1 (HLA-F antisense RNA 1)
- SDF2 (stromal cell derived factor 2)
- ADAM20 (ADAM metallopeptidase domain 20)
- STARD3 (StAR related lipid transfer domain containing 3)
- IL17F (interleukin 17F)
- MBOAT7 (membrane bound acylglycerophosphatidylinositol O-acyltransferase MBOAT7)
- LOC440434
- MRPL45 (mitochondrial ribosomal protein L45)
- PSMD3 (proteasome 26S subunit, non-ATPase 3)
- RAB34 (RAB34, member RAS oncogene family)
- TMEM123 (transmembrane protein 123)
- DHRS13 (dehydrogenase/reductase 13)
- HSPH1 (heat shock protein family H (Hsp110) member 1)
- RCE1 (Ras converting CAAX endopeptidase 1)
- LUZP2 (leucine zipper protein 2)
- FLOT2 (flotillin 2)
- SLC35F2 (solute carrier family 35 member F2)
- SKIL (SKI like proto-oncogene)
- NEK8 (NIMA related kinase 8)
- UVRAG-DT (UVRAG divergent transcript)
- PIK3C2G (phosphatidylinositol-4-phosphate 3-kinase catalytic subunit type 2 gamma)
- DIO2 (iodothyronine deiodinase 2)
- YWHAG (tyrosine 3-monooxygenase/tryptophan 5-monooxygenase activation protein gamma)
- UBE3D (ubiquitin protein ligase E3D)
- NUP37 (nucleoporin 37)
- ORMDL3 (ORMDL sphingolipid biosynthesis regulator 3)
- WDR72 (WD repeat domain 72)
- PMEPA1 (prostate transmembrane protein, androgen induced 1)
- PNPLA5 (patatin like domain 5, triacylglycerol lipase)
- HSP90AB1 (heat shock protein 90 alpha family class B member 1)
- YAP1 (Yes1 associated transcriptional regulator)
- FGF12 (fibroblast growth factor 12)
- TOP1 (DNA topoisomerase I)
- POLDIP2 (DNA polymerase delta interacting protein 2)
- GKN1 (gastrokine 1)
- MIEN1 (migration and invasion enhancer 1)
- PCDHB18P (protocadherin beta 18 pseudogene)
- PCDHB7 (protocadherin beta 7)
- LY6K (lymphocyte antigen 6 family member K)
- PCDHB5 (protocadherin beta 5)
- GRB7 (growth factor receptor bound protein 7)
- ZBTB2 (zinc finger and BTB domain containing 2)
- EBAG9 (estrogen receptor binding site associated antigen 9)
- SCN2A (sodium voltage-gated channel alpha subunit 2)
- CAPZA3 (capping actin protein of muscle Z-line subunit alpha 3)
- HIP1 (huntingtin interacting protein 1)
- PGAP3 (post-GPI attachment to proteins phospholipase 3)
- PHF3 (PHD finger protein 3)
- RHOBTB3 (Rho related BTB domain containing 3)
- GZMB (granzyme B)
- LIPI (lipase I)
- RINT1 (RAD50 interactor 1)
- RPA3 (replication protein A3)
- YWHAB (tyrosine 3-monooxygenase/tryptophan 5-monooxygenase activation protein beta)
- MYEOV (myeloma overexpressed)
- PABPC3 (poly(A) binding protein cytoplasmic 3)
- SYNCRIP (synaptotagmin binding cytoplasmic RNA interacting protein)
- LHB (luteinizing hormone subunit beta)
- ME1 (malic enzyme 1)
- SNRPF (small nuclear ribonucleoprotein polypeptide F)
- CCNT1 (cyclin T1)
- ANXA10 (annexin A10)
- LOC100506272
- MIR4500HG (MIR4500 host gene)
- FGF3 (fibroblast growth factor 3)
- HOXA2 (homeobox A2)
- SHANK2 (SH3 and multiple ankyrin repeat domains 2)
- TUBA1C (tubulin alpha 1c)
- ERBB2 (erb-b2 receptor tyrosine kinase 2)
- CCDC59 (coiled-coil domain containing 59)
- RIT2 (Ras like without CAAX 2)
- HSPA1A (heat shock protein family A (Hsp70) member 1A)
- CALML5 (calmodulin like 5)
- DYNLL1 (dynein light chain LC8-type 1)
- KDM2A (lysine demethylase 2A)
- SLC5A12 (solute carrier family 5 member 12)
- STYXL1 (serine/threonine/tyrosine interacting like 1)
- SGCZ (sarcoglycan zeta)
- TNK1 (tyrosine kinase non receptor 1)
- TBL2 (transducin beta like 2)
- OXGR1 (oxoglutarate receptor 1)
- GUCY1A2 (guanylate cyclase 1 soluble subunit alpha 2)
- TMEM117 (transmembrane protein 117)
- AHSA1 (activator of HSP90 ATPase activity 1)
- COL28A1 (collagen type XXVIII alpha 1 chain)
- GKN2 (gastrokine 2)
- CEP162 (centrosomal protein 162)
- HUS1 (HUS1 checkpoint clamp component)
- CMTM6 (CKLF like MARVEL transmembrane domain containing 6)
- SNX14 (sorting nexin 14)
- BTBD16 (BTB domain containing 16)
- ORC5 (origin recognition complex subunit 5)
- ALKBH8 (alkB homolog 8, tRNA methyltransferase)
- LZTR1 (leucine zipper like post translational regulator 1)
- UNC119 (unc-119 lipid binding chaperone)
- HSF2BP (heat shock transcription factor 2 binding protein)
- SERPINH1 (serpin family H member 1)
- KLF10 (KLF transcription factor 10)
- LOC100506731
- RPAP3 (RNA polymerase II associated protein 3)
- CCNB2 (cyclin B2)
- ANKRD50 (ankyrin repeat domain 50)
- APOC1P1 (apolipoprotein C1 pseudogene 1)
- NLK (nemo like kinase)
- ACVR1C (activin A receptor type 1C)
- TMEM270 (transmembrane protein 270)
- DDX53 (DEAD-box helicase 53)
- TONSL (tonsoku like, DNA repair protein)
- UCKL1 (uridine-cytidine kinase 1 like 1)
- CMYA5 (cardiomyopathy associated 5)
- CCN6 (cellular communication network factor 6)
- TAF3 (TATA-box binding protein associated factor 3)
- KRTAP5-9 (keratin associated protein 5-9)
- NR1D2 (nuclear receptor subfamily 1 group D member 2)
- THAP10 (THAP domain containing 10)
- BTF3P11 (basic transcription factor 3 pseudogene 11)
- SYPL1 (synaptophysin like 1)
- POU6F2 (POU class 6 homeobox 2)
- NDUFA12 (NADH:ubiquinone oxidoreductase subunit A12)
- THAP7 (THAP domain containing 7)
- AGPS (alkylglycerone phosphate synthase)
- UNC13D (unc-13 homolog D)
- TOP6BL (TOP6B like initiator of meiotic double strand breaks)
- CYB5R4 (cytochrome b5 reductase 4)
- PFDN4 (prefoldin subunit 4)
- FADD (Fas associated via death domain)
- WBP4 (WW domain binding protein 4)
- LOC100507516
- PTPRB (protein tyrosine phosphatase receptor type B)

Low expression (134):
SEC23A RNF170 DNM3OS TMEM187 BRAP CYB5D1 CYB5R1 GOLPH3L KLHDC10 CLRN3 RSBN1 PEBP1 ZXDA MAPKAPK5-AS1 ZNF354A RAI2 CFAP43 YBEY NMRAL1 MAGED1 LOC653739 WDR45 COQ7 NDUFV3 ACADSB
CBX7 HPS1 RNF4 TCP10L PTGR2 KRT27 ZNF571 MARCHF8 FBXL15 UROS LRRC63 TMEM178A FAM8A1 ZNF605 SAT2 TMEM219 LOC100507283 MAP1LC3B GRIA4 CCNE1 GIGYF2 VPS26C MLYCD NICN1 MAPKAPK5
MAST3 IGSF11-AS1 ADAM1A OXLD1 KDR PEX11B ZC3H11D SLC1A4 LOC100505878 CPLANE1 ZC3H6 SHOC2 LDHD PROK2 BORCS7 FTCDNL1 LSMEM2 UBE2U ZPBP CD99L2 NOP9 IDH2 MYBPC1 GRM2 NR1I3
NUP153 HGSNAT LOC100505776 LINC00339 ATP6V0E2 RNF38 GHDC GIP MSMB SLC25A5-AS1 ERICH1 RND2 TTLL13 TSC1 PRDM12 ZNF781 PDCD4 TBC1D17 LOC100506730 TMEM175 TMEM129 TMEM268 STRADA EPG5 RBM26-AS1
CECR7 TRAPPC6A CYP2R1 FHIP2A STXBP1 VIRMA MCM3AP SIGLEC16 ZNF771 PKN3 CHRNB1 DCAF11 PDPR MTMR4 H6PD NUDT10 KRT35 ZIM2 FKBP5 MIR646HG LOC100130219 MOAP1 RBP7 GNAZ ZNF215
LOC100505650 ESRG TUBA8 ADGRD1 NDST2 SDHAF1 LOC440117 ATG16L1 CHST13
